Curated Gene Ontology annotations of one organism
Evidence codes: IDA direct assay; IMP mutant phenotype

latency-replication decision (biological process, GO:0098689)
- Q8JL07 (ORF49): involved in, IMP PMID:17123129
- repR (Repressor protein): involved in, IDA PMID:17123129

DNA-binding transcription repressor activity (molecular function, GO:0001217)
- repR: enables, IDA PMID:17123129

Organism: Natrialba phage PhiCh1
